Relations of Homo sapiens DRD4 in curated interaction databases, through Pathway Commons

DRD4 interacts with ADCY2 (BioGRID) [PMID 22759790]; ADRA1B (IntAct/DIP) [PMID 22723743]; ADRB1 (IntAct/DIP) [PMID 22723743]; ADRB2 (BioGRID) [PMID 22759790]; APP (IntAct) [PMID 32814053]; ARL10 (BioGRID) [PMID 33961781]; ARRB1 (BioGRID) [PMID 27155323]; ARRB2 (BioGRID) [PMID 20100572, 27155323]; ATM (BioGRID) [PMID 33961781]; CLIC6 (BioGRID/HPRD) [PMID 14499480]; CUL3 (BioGRID) [PMID 18303015, 26717573]; DPY19L3 (BioGRID) [PMID 33961781]; DRD2 (IntAct) [PMID 21184734]; GABRA1 (HPRD) [PMID 10050966]; GAP43 (IntAct) [PMID 32814053]; GNAI1 (BioGRID) [PMID 22759790]; GRB2 (BIND/BioGRID/HPRD) [PMID 9843378]; INTS1 (BioGRID) [PMID 33961781]; KCNJ3 (BioGRID) [PMID 12297500]; KCNJ5 (BioGRID) [PMID 12297500]; KCNJ9 (BioGRID/HPRD) [PMID 12297500]; KLHL12 (BioGRID/HPRD) [PMID 18303015, 20100572, 26717573, 27155323, 32032490]; METAP2 (IntAct) [PMID 32814053]; MRS2 (BioGRID) [PMID 33961781]; NCK1 (BIND/BioGRID/HPRD) [PMID 9843378].
DRD4 interacts with NECAB3 (IntAct) [PMID 32814053]; PIGM (BioGRID) [PMID 33961781]; PRKDC (BioGRID) [PMID 33961781]; SLC7A3 (BioGRID) [PMID 33961781]; SRC (BIND) [PMID 9843378]; STUB1 (BioGRID) [PMID 20974815]; STXBP1 (IntAct) [PMID 32814053]; TNPO2 (BioGRID) [PMID 33961781].
DRD4 is in a complex with CUL3 (CORUM) [PMID 18303015]; KLHL12 (CORUM) [PMID 18303015].